Organism: Mus musculus
Source: Gene Ontology annotations
Aspect: cellular component
Evidence codes: IDA direct assay

Genes annotated directly (4):
- Pcgf5 (polycomb group ring finger 5): colocalizes with, IDA PMID:28596365
- Cdk2 (cyclin dependent kinase 2): located in, IDA (part of spermatocyte; part of testis) PMID:17784788
- Sin3b (transcriptional regulator, SIN3B (yeast)): located in, IDA (part of testis) PMID:16787967
- Pcgf3 (polycomb group ring finger 3): colocalizes with, IDA PMID:28596365

Further genes annotated to more specific terms (4):
- Smchd1 (SMC hinge domain containing 1)
- Macroh2a1 (macroH2A.1 histone)
- Macroh2a2 (macroH2A.2 histone)
- Lrif1 (ligand dependent nuclear receptor interacting factor 1)

GO term: X chromosome
The sex chromosome present in both sexes of species in which the male is the heterogametic sex. Two copies of the X chromosome are present in each somatic cell of females and one copy is present in males.
Identifier: GO:0000805
Parent terms: is a sex chromosome
Child terms with annotated genes: Barr body (4)
